Gene list: embryonic carcinoma cell line
Species: Homo sapiens
Database: Harmonizome dataset TISSUES Curated Tissue Protein Expression Evidence Scores
Set type: tissue
Association: protein-tissue associations by integrating evidence from manual literature curation
Measurement: association by literature curation

Genes (11):
GRAMD4, TLN1, BRD9, GCNT2, COPE, NR6A1, ZNF501, UBXN8, ACYP1, ARL8B, ERO1A
